Organism: Gallus gallus
Source: Gene Ontology annotations
Aspect: biological process
Evidence codes: IEA electronic annotation

Genes annotated directly (2):
- EGF (epidermal growth factor): involved in, IEA
- SHH (sonic hedgehog): involved in, IEA

GO term: negative regulation of cholesterol efflux
Any process that decreases the frequency, rate or extent of cholesterol efflux. Cholesterol efflux is the directed movement of cholesterol, cholest-5-en-3-beta-ol, out of a cell or organelle.
Identifier: GO:0090370
Parent terms: is a regulation of cholesterol efflux; is a negative regulation of cholesterol transport
Regulates: negatively regulates cholesterol efflux
